Organism: Homo sapiens
Source: ChEA3, GTEx co-expression library
Content: the 300 genes whose expression follows the factor's most closely across GTEx samples

Co-expressed genes (300):
ADGB TEKT1 NEK5 DRC1 DNAAF1 C6orf118 CFAP43 LRRC46 ARMC3 CCDC33 CFAP100 LRRIQ1 DNAI4 DNAI2 ZBBX LMNTD1 CIMIP1 CFAP77 CCDC60 EFCAB10 CFAP65 TEKT2 CFAP299 DNAH3 DNAH10
TMEM232 CFAP300 EFHB CFAP141 DNAAF6 FHAD1 CFAP57 PPP1R42 ODAD1 ODAD2 SPAG6 CFAP107 RSPH10B2 DRC2 AGBL2 DNAI7 APOBEC4 DNAI1 FANK1 WDR93 TEKT4 DNAH12 MAP3K19 CFAP52 CFAP276
CFAP45 PIERCE1 ODAD4 DAW1 SPATA18 RIBC1 FAM81B C1orf141 CFAP206 LRRC71 SAXO4 VWA3B SPATA17 SPMIP6 SPAG17 PPIL6 CFAP221 SPA17 AK8 SPATS1 RSPH10B MNS1 PIH1D2 DYNLRB2 CFAP90
IQCH CFAP99 ARMC2 DNAH2 TTC29 TSGA10 DRC10 CATSPERD DRC7 AKAP14 RSPH9 RIBC2 OSCP1 CFAP251 TTC23L IQUB CFAP96 CFAP54 TTLL10 LRRC18 DNAAF3 CFAP210 DNAJB13 CFAP53 CIMIP6
DRC5 EFCAB6 LRTOMT SPACA9 KCNU1 FLACC1 CCDC180 CCDC89 KIF9 TTLL5 LRRC9 TEKT3 C4orf17 BTG4 SMAD1-AS2 MORN5 JHY ZMYND12 DNALI1 MROH9 LCA5L SSMEM1 DEUP1 CFAP46 CLXN
HYDIN CIMAP3 SAMD15 CIMIP2C CCDC40 SPATA4 C11orf97 TSNAXIP1 DNAH6 HOATZ DAB1-AS1 MDH1B GK2 ASB17 C1orf185 SPATA16 SUN3 TEX26 CAGE1 PRSS54 SLC9C2 ROPN1L CFAP184 MARCHF10 TTLL9
CIMAP1C ROPN1B LINC01304 PAPOLB CFAP95 CASC16 SPATA31G1 EQTN CCDC83 ADAD1 CATSPERT ZNF487 LRRC27 KIF2B LINC01553 LINC00347 LEKR1 CCDC157 CCDC74B CCIN TPD52L3 SOX30 TEX55 GOT1L1 MIR663AHG
CT62 CRPPA-AS1 ADAM32 RGS22 PDZD9 ADAM29 PPP1R2B CBLL2 NRAV FBXO15 PGK2 CCDC62 ANKMY1 LINC00690 IGSF11-AS1 TSBP1 ADAM30 IQCM MEIG1 LINC01539 SAXO1 NT5C1B PABPC3 CYLC2 SLIT2-IT1
LINC00635 SPACA1 TTC21A RNF148 AKAP3 BOD1L2 RGSL1 CABYR C11orf65 LYZL1 LARGE-AS1 CDKN3 SEPTIN4 GRM7-AS3 LRRC43 TCP11 ROPN1 ERICH6 ODF2 UBE2U LYZL2 TMCO2 BRDT LRRC36 TTLL6
ACRV1 ACTRT3 TBATA LINC00927 AGBL5 DDI1 F11-AS1 SPATA31F1 SPACA7 FTMT LINC01676 CHCT1 CALR3 FAM170A PDCL2 PRKACG SUN5 KLHL10 LIAT1 PEX5L-AS2 TSGA13 PP2D1 PDHA2 PHACTR2-AS1 C9orf153
FAM186B TSACC MCHR2-AS1 DLEC1 SPMIP2 ANKRD45 TEX36 PLCZ1 LINC01744 ZC3H11D MBD3L1 ARL13A MROH2B LINC01500 SPATA6 ZC2HC1C GARIN2 USP50 TRIML1 CCDC110 LRRIQ3 RGPD4-DT STARD6 CFAP58 IFT57
TMEM225 TMCO5A SLCO6A1 WDR38 PPP3R2 GK3 CNBD1 ZPBP TEX56P ERICH2 FAM217A RPGRIP1 LRGUK MORN2 LINC02241 HDGFL1 GARIN1B TEKTL1 DDX20 CIMIP4 TCP10L DNAAF8 ZBTB20-AS1 LINC00616 GPR135

Transcription factor: ZNF474 (zinc finger protein 474)
